Organism: Caenorhabditis elegans
Source: WormEnrichr library GO Biological Process AutoRIF
Set type: genes linked to the term through PubMed papers that mention both

Genes (44):
aak-2 air-2 akt-1 amx-2 atf-7 brc-1 cul-2 daf-7 dop-3 efk-1 elt-2 epg-2 F46C5.9 goa-1 grk-2 gsk-3 gtbp-1 ham-1 him-6 ikke-1 lab-1 let-23 lgg-1 lig-4 lrr-1
mtl-1 nca-2 ncr-1 ogt-1 oxi-1 pdk-1 pgl-1 pkc-3 pmk-1 rsks-1 sepa-1 ser-1 sir-2.1 skn-1 ubxn-3 ufd-1 unc-77 xpf-1 Y82E9BR.3

Gene list: regulation of phosphorylation (GO:0042325)
